Organism: Danio rerio
Source: FishEnrichr library Phenotype GeneRIF Predicted zscore
Set type: genes predicted for the term from their co-expression with genes already linked to it

Genes (49):
- npsn (nephrosin)
- tnni1a (troponin I type 1a (skeletal, slow))
- il1b (interleukin 1, beta)
- gcgrb (glucagon receptor b)
- cyp19a1a (cytochrome P450 family 19 subfamily A member 1a)
- spi1b (Spi-1 proto-oncogene b)
- ptmaa (prothymosin alpha a)
- ifng1r (interferon gamma related)
- fgf5 (fibroblast growth factor 5)
- fgf23 (fibroblast growth factor 23)
- avpr1ab (arginine vasopressin receptor 1Ab)
- emx3 (empty spiracles homeobox 3)
- pth1b (parathyroid hormone 1b)
- fgf1a (fibroblast growth factor 1a)
- hsp90aa1.2 (heat shock protein 90 alpha family class A member 1, tandem duplicate 2)
- hsp70.3 (heat shock cognate 70-kd protein, tandem duplicate 3)
- mtf1 (metal-regulatory transcription factor 1)
- nphs1 (NPHS1 adhesion molecule, nephrin)
- tnfb (tumor necrosis factor b (TNF superfamily, member 2))
- p2rx3a (purinergic receptor P2X, ligand-gated ion channel, 3a)
- kitb (KIT proto-oncogene, receptor tyrosine kinase b)
- nr5a1a (nuclear receptor subfamily 5, group A, member 1a)
- scube1 (signal peptide, CUB domain, EGF-like 1)
- kcnip3b (potassium voltage-gated channel interacting protein 3b)
- tafazzin (tafazzin, phospholipid-lysophospholipid transacylase)
- aicda (activation induced cytidine deaminase)
- cyp21a2 (cytochrome P450 family 21 subfamily A member 2)
- dnaaf11 (dynein axonemal assembly factor 11)
- hcrt (hypocretin neuropeptide precursor)
- ghsra (growth hormone secretagogue receptor a)
- adora2aa (adenosine A2a receptor a)
- tfpi2 (tissue factor pathway inhibitor 2)
- pcdh15a (protocadherin-related 15a)
- pth4 (parathyroid hormone 4)
- atp6ap2 (ATPase H+ transporting accessory protein 2)
- zic3 (zic family member 3 heterotaxy 1 (odd-paired homolog, Drosophila))
- pmaip1 (phorbol-12-myristate-13-acetate-induced protein 1)
- cxcl11.8 (C-X-C motif chemokine ligand 11, tandem duplicate 8)
- reep6 (receptor accessory protein 6)
- rxfp1 (relaxin family peptide receptor 1)
- egfra (epidermal growth factor receptor a (erythroblastic leukemia viral (v-erb-b) oncogene homolog, avian))
- mul2 (mitochondrial E3 ubiquitin protein ligase 2)
- mab21l2 (mab-21-like 2)
- cxcl8a (C-X-C motif chemokine ligand 8a)
- wasb (WASP actin nucleation promoting factor b)
- msi2b (musashi RNA-binding protein 2b)
- sim1a (SIM bHLH transcription factor 1a)
- gdnfa (glial cell derived neurotrophic factor a)
- neurog3 (neurogenin 3)

Gene list: granulocyte migration
